Organism: Mus musculus
Source: miEAA, GO Annotations indirect mature

microRNAs (79):
mmu-miR-105 mmu-miR-1187 mmu-miR-1195 mmu-miR-1197-3p mmu-miR-1199-5p mmu-miR-1251-5p mmu-miR-129-1-3p mmu-miR-129-2-3p mmu-miR-150-5p mmu-miR-15a-5p mmu-miR-16-5p mmu-miR-17-5p mmu-miR-181a-5p mmu-miR-1896 mmu-miR-1904 mmu-miR-195a-5p mmu-miR-1971 mmu-miR-1981-5p mmu-miR-204-5p mmu-miR-208a-3p mmu-miR-208b-3p mmu-miR-210-3p mmu-miR-216b-5p mmu-miR-23a-3p mmu-miR-27a-3p
mmu-miR-291a-3p mmu-miR-294-3p mmu-miR-295-3p mmu-miR-29a-3p mmu-miR-29a-5p mmu-miR-29b-3p mmu-miR-29c-3p mmu-miR-302a-3p mmu-miR-302b-3p mmu-miR-302d-3p mmu-miR-3064-5p mmu-miR-3083-5p mmu-miR-3085-3p mmu-miR-3087-3p mmu-miR-3089-5p mmu-miR-3094-5p mmu-miR-3097-3p mmu-miR-3098-3p mmu-miR-30e-5p mmu-miR-3101-5p mmu-miR-3102-3p mmu-miR-3105-3p mmu-miR-3110-5p mmu-miR-329-3p mmu-miR-340-5p
mmu-miR-344f-3p mmu-miR-3470b mmu-miR-3473b mmu-miR-3473c mmu-miR-34a-5p mmu-miR-362-3p mmu-miR-425-5p mmu-miR-429-3p mmu-miR-449a-5p mmu-miR-466a-5p mmu-miR-466d-5p mmu-miR-466e-5p mmu-miR-466g mmu-miR-466i-5p mmu-miR-466k mmu-miR-466l-5p mmu-miR-466p-5p mmu-miR-467a-5p mmu-miR-497a-5p mmu-miR-499-5p mmu-miR-503-5p mmu-miR-509-5p mmu-miR-5125 mmu-miR-5127 mmu-miR-5135
mmu-miR-669d-5p mmu-miR-692 mmu-miR-717 mmu-miR-767

microRNA set: channel activity (GO:0015267)
